Organism: Danio rerio
Source: Gene Ontology annotations
Aspect: biological process
Evidence codes: IDA direct assay; IMP mutant phenotype

Genes annotated directly (2):
- irf1b (interferon regulatory factor 1b): acts upstream of or within, IDA PMID:25535281
- cav1 (caveolin 1): acts upstream of or within, IMP PMID:23874753

Further genes annotated to more specific terms (7):
- bmp8a (bone morphogenetic protein 8a)
- cgasa (cyclic GMP-AMP synthase a)
- egln3 (egl-9 family hypoxia inducible factor 3)
- ifnphi1 (interferon phi 1)
- marchf8 (membrane-associated ring finger (C3HC4) 8)
- mavs (mitochondrial antiviral signaling protein)
- sting1 (stimulator of interferon response cGAMP interactor 1)

GO term: regulation of defense response to virus
Any process that modulates the frequency, rate or extent of the antiviral response of a cell or organism.
Identifier: GO:0050688
Synonyms: regulation of antiviral response
Parent terms: is a regulation of response to biotic stimulus; is a regulation of defense response; is a regulation of response to external stimulus
Regulates: regulates defense response to virus
Child terms with annotated genes: negative regulation of defense response to virus (2); regulation of defense response to virus by host (5)
